Organism: Xenopus laevis
Source: Alliance of Genome Resources disease annotations
Evidence codes: IEA electronic annotation

Associated genes (2):
- iqcb1p.S (IQ motif containing B1 pseudogene S homeolog): implicated via orthology, IEA based on IQCB1 (Hsa)
- iqcb1.L (IQ motif containing B1 L homeolog): implicated via orthology, IEA based on IQCB1 (Hsa)

Disease: Senior-Loken syndrome 5
A Senior-Loken syndrome that has material basis in homozygous or compound heterozygous mutation in the IQCB1 gene on chromosome 3q13.
Identifier: DOID:0061279
Synonyms: SLSN5
Parent terms: is a Senior-Loken syndrome
